Organism: Mus musculus
Source: miEAA, miRTarBase mature

microRNAs (14):
- mmu-miR-105
- mmu-miR-1249-3p
- mmu-miR-129-5p
- mmu-miR-208a-3p
- mmu-miR-208b-3p
- mmu-miR-291b-3p
- mmu-miR-3067-5p
- mmu-miR-3110-5p
- mmu-miR-340-5p
- mmu-miR-3572-3p
- mmu-miR-466q
- mmu-miR-499-5p
- mmu-miR-5125
- mmu-miR-694

microRNA set: Auts2
